# PMC3307061-onc2011301x21.xls-gene sets-Lim Luminal Progenitor Vs MaSC-enriched Down

Organism: Homo sapiens
Source: Enrichr library Rummagene signatures
Set type: gene sets mined from supplementary tables of open-access papers
Resource: https://rummagene.com/

Labelled down (129):
ABCB10 ACAA1 ACADM ACAT1 AGGF1 ALG8 ALKBH7 AMACR AMDHD2 AP5M1 APOBEC3B APOBEC3D APOBEC3F APOBEC3G APOBEC3H APOL1 APOL2 ARFGEF1 ARHGEF16 ARL1 ATRAID CAMSAP3 CDAN1 CDK5RAP3 CEPT1
CHAF1B CHMP2A CLOCK COMT CRYZL1 CTTN CYFIP1 DCBLD1 DCPH1 DGCR6 DGCR6L DHRS4 DHRS4L1 DHRS4L2 DPY19L3 DRC4 DUS4L DUSP8 EFNA1 EIF4E3 ERGIC3 ERLIN2 EXD2 FANCL FBXL5
FBXO38 FRAT2 GATD3 GBP5 GIPC1 GNG10 GYG1 HDAC9 HLCS HSD17B12 HTR3A ICOSLG LRP11 LRRFIP2 MB MBP ME2 MRPS27 MRRF MSH5 MYH14 NFX1 NME4 NOA1 NSUN7
NUDT1 OCRL OR1S1 OR1S2 OXGR1 PACSIN3 PARN PEX1 PEX11B PHOSPHO2 PIGC PLGRKT PML PSMD10 RAB3IP RAD50 RFXAP RMDN3 RMI1 RNF213 RP1L1 RPL22 SCP2 SKAP1 SLC11A2
SLC25A20 SLC35A3 SLCO1A2 SMIM8 SPINT1 STAMBP STAP2 STX12 TADA3 TMCO4 TMEM69 TMEM9B TNFRSF11A TPGS2 TSPAN31 TTC3 TUBGCP3 UXT VAMP7 VRK2 VXN WDR45 YBX2 YIPF1 ZDHHC6
ZFP3 ZMYND8 ZNF280D ZNF512B

Study: PMC3307061
